Organism: Homo sapiens
Source: CellMarker 2.0
Tissue: Kidney
Condition: Kidney cancer

Marker genes (2):
- CD68 (CD68 molecule): experiment (PMID 32586940)
- CD14 (CD14 molecule): experiment (PMID 32586940)

Cell type: Macrophage, Kidney, Kidney cancer
Cell Ontology: CL:0000235
Papers: Macrophage HIF-1α Is an Independent Prognostic Indicator in Kidney Cancer. Clinical cancer research : an official journal of the American Association for 2020 (PMID 32586940)
